Relations of Homo sapiens CCNE2 in MSigDB transcription factor motif sets, through Pathway Commons

CCNE2 has its expression controlled by LEF1; MAZ; MYOD1; NHLH1; REPIN1; TFAP4.